GO term: glycoside catabolic process
Species: Xenopus tropicalis
Database: Gene Ontology annotations
Description: The chemical reactions and pathways resulting in the breakdown of glycosides, compounds in which a glycosyl group is substituted into a hydroxyl, thiol or selenol group in another compound.
Identifier: GO:0016139
Synonyms: glycoside breakdown; glycoside catabolism; glycoside degradation; O-glycoside breakdown; O-glycoside catabolic process; O-glycoside catabolism
Parent terms: is a glycoside metabolic process; is a glycosyl compound catabolic process
Aspect: biological process
Evidence codes: IBA biological aspect of ancestor

Genes annotated directly: involved in, IBA (4):
fuca1 fuca2 gla naga
